Organism: Drosophila melanogaster
Source: FlyBase gene groups

Members (2):
- insc (inscuteable)
- pins (partner of inscuteable)

Gene group: Raps-insc complex (RIC)
Identifier: FBgg0001988
